# LIN54 (lin-54 DREAM MuvB core complex component)

Organism: Homo sapiens
Source: ChEA3 tissue library, prostate
Content: genes co-expressed with the factor in samples of this tissue

Co-expressed genes (300):
THAP5, RTKN2, TRIM59, SERBP1, CEP97, C2orf69, UTP15, ESCO2, PPAT, TOPBP1, POC5, GPATCH11, AHCTF1, MAK16, USP1, NANP, ZNF695, MRPS30, LIN9, MOB4, DCK, POLQ, GTPBP10, STIL, FANCD2,
FBXO5, LARP4, ZMYM1, TIMM8A, NEK2, CENPH, RAD51AP1, WDR12, FUBP1, AGGF1, DBF4, HAUS6, WDR36, KNL1, GRPEL2, NUF2, CCNE2, HAT1, GAS2L3, GEN1, CDC7, FIGNL1, CENPU, SELENOI, SASS6,
CWC22, ZNF92, TOMM70, ERCC6L, NCAPH, NDC1, CENPI, ANAPC1, WDR75, WDR43, MRPL35, RRM1, LRRC40, ORC2, FANCM, TTK, APPL1, DHFR, DEPDC1, TYW3, CCDC138, CKAP2L, ZNF148, ZNF107, ZBTB11,
CHEK1, C4orf46, DNA2, SMAD5, SGO2, CKAP2, ZGRF1, NUP35, USP37, HJURP, AP1AR, DCUN1D1, CCNA2, TMPO, GINS1, KIF15, ZNF28, DIAPH3, NDC80, ASNSD1, SIKE1, ZNF367, TRMT10C, RINT1, CFAP97,
SPDL1, HEATR1, CUL3, FYTTD1, PHTF2, IPO7, ECT2, UCHL5, RAD54B, OSBPL11, DCP2, KLHL11, GMPS, POLR1B, TBC1D31, ZNF138, DDX21, ZNF639, BRCA1, DR1, ANKRD13C, NDUFS1, SENP1, SMU1, ETAA1,
PBK, MCM10, MTIF2, RIOK2, RP11-313J2.1, SUV39H2, SCML2, SLC30A6, HOOK1, LRRC58, ZNF800, PUS7, HBS1L, TTF2, SLF1, COA7, FBXO45, ATF1, KIF2A, SRFBP1, MND1, ASPM, NPM1, TMED5, NUP50,
NRAS, KLHL8, DTL, BRIP1, CENPF, HMMR, GNPDA2, UTP23, BRCA2, CDC23, PLK4, FANCB, CHCHD3, CLSPN, ANKIB1, ZNF887P, LSM3, ZWILCH, RFC4, DTWD2, MTX3, MAD2L1, CENPQ, KIF11, BLOC1S5,
RPAP3, WDR3, RABL3, HSPD1, E2F8, RAD18, NUSAP1, CIP2A, RCHY1, RAD21, DSCC1, DBR1, DEPDC1B, GINS3, ZNF468, MASTL, DUS4L, HSPA9, IFT56, HMGB2, SKA3, KNTC1, CYP51A1, CCSAP, USP13,
ZNF678, BUB1B, SMC1A, ATL3, ATAD5, ZNF41, DDX20, MCM8, THUMPD3, POLA1, YBX1, CEP135, ZCCHC10, CHCHD4, BRCC3, AIRIM, LZIC, CCNT1, SUZ12, FAM111B, NCR3LG1, TFAM, LMNB1, NEMP1, SDE2,
CDK14, LNPK, PRPF38A, STYX, SKP2, CPSF2, KIAA1586, KIF14, CTDSPL2, PSMD12, RAD17, MRPL3, SLC25A40, CDC25A, BLTP3B, CPSF3, FANCI, PPID, PRIM1, PARPBP, BRIX1, CDCA2, IPO11, YOD1, MIER3,
STAG1, RPF1, NIFK, SOCS4, RBM27, RAB33B, CKAP5, NEK7, EXOC8, TRIM23, CENPE, SMC4, NCAPG, MRPS22, PNPT1, NEIL3, TBCCD1, MTBP, SPRTN, KIAA1143, UTP11, ZNF280C, PURB, ACAP2, DDX10,
SMC2, ENOPH1, ZC3HAV1L, PRKAA1, EXO1, NUDT21, HNF4G, ZBTB41, GTF3C3, BUB1, SKA1, RBL1, LEO1, TMEM209, PANK1, GCFC2, ARHGAP11A, TRMT10A, CYCS, HAUS8, DDIAS, HLTF, TRMT13, DCLRE1B, ZZZ3
